Organism: Macaca mulatta
Source: Gene Ontology annotations
Aspect: biological process
Evidence codes: IBA biological aspect of ancestor

Genes annotated directly (1):
- ABCG2 (ATP binding cassette subfamily G member 2): involved in, IBA

GO term: sulfite export across plasma membrane
The directed movement of sulfite from inside of a cell, across the plasma membrane and into the extracellular region.
Identifier: GO:0160244
Synonyms: sulfite efflux
Parent terms: is a sulfite transmembrane transport; is a export across plasma membrane; part of detoxification of sulfite
